Organism: Homo sapiens
Source: Enrichr library PFOCR Pathways 2023
Set type: genes read from a pathway figure of a published paper
Resource: https://pfocr.wikipathways.org/

Genes (15):
C1QTNF2, CBS, CCL12, CCL2, CDR1, CSF2, CSF3, CXCL8, DRGX, IL1B, KCNJ3, KCNT2, LOC102724560, PAPPA2, STON1

Set: PMC5986551 F5
Study: PMC5986551
